Organism: Mus musculus
Source: Enrichr library ESCAPE
Set type: gene sets from embryonic stem cell studies: binding targets, perturbation responses, interactions and screen hits
Resource: http://www.maayanlab.net/ESCAPE/

Up-regulated or higher (624):
Prr9, Gucy1a1, Plbd1, Parp8, Ptgr1, A330087D11Rik, Unc93b1, Prokr1, Rnf152, Optn, 4930452G13Rik, Wfdc9, Smim5, Pde5a, Aggf1, Gprc5c, Fgf22, Ifit1, Elfn1, Fank1, Hoxa6, Egr2, Gbp6, Fgf5, Prox1,
Tbx4, Wdfy4, Pyy, Loricrin, Abcb11, Gfra3, Bltp2, Lhpp, Zfp583, Pabpn1l, Spink5, Tdpoz3, Frrs1l, Ppp1r16b, Hoxd11, Cmtm1, Plxnc1, Glipr2, Trim12c, E030044B06Rik, Galr2, Irs4, Vipr1, Rusc2, Zfp36l3,
Ftcd, Magea9, H2-T10, Cd274, Cldn1, Dlx2, Myadml2, Parp12, Myom2, Id1, Dmrta1, Bcl11b, Zfp36l2, Pdzph1, Meox1, GM667, Gpr83, Pdzrn3, Pdzk1, Eya2, Platr28, Cplx3, RP23-433P19.11, Tshb, Ifng,
Adgrg1, Apbb1, Dll3, Sh3rf2, A630010A05Rik, Cdh13, Gsap, Prss39, Cpeb1, Twist2, C2cd4c, Mafb, Foxf2, Atp10a, Igf2bp1, 4932416J16Rik, Emx1, Gm839, Arl4c, C1ql2, Cdkn1a, Ano5, Duoxa1, Hsh2d, Cd164l2,
Scn2b, Klk1b8, Wnt5b, Foxc1, Podn, Abcc8, Acp1, Zbtb46, Ptchd4, Nrip3, Rasgrp1, Psmb9, Peli2, Fam50b, Lratd2, Phc2, Gbp3, Trh, Tmem213, Lypd6, Padi3, Rab20, Rnf122, Ciita, Irgm2,
Pcdh20, Gata6, Slc5a5, 4633402D09Rik, Ngb, Ly6g6e, H2-T13, Kcnc2, Krt12, Sis, Esx1, Nrcam, Slc7a8, Mnx1, Gbp8, Cped1, Dner, Psmb8, Tns4, Psmb10, Kctd12b, Ccdc136, Clic5, Cntn1, Glt28d2,
Psme1, Zfp946, Mdfic2, Rtp4, Adam34, Dhrs3, Arhgap24, Isx, Slc22a5, Chrd, Ugdh, Sel1l3, Klk1b1, Kcng3, Aldh1a2, Ube2l6, Ackr4, Gatd3a, Krt9, Sema6a, Foxd4, Rflna, Il10, 4930444P10Rik, Pcdh18,
Ffar2, Chdh, Irx4, Rnf213, A930025A13Rik, Lurap1l, Ptpru, D7Zem2, Proc, Dmrt1, Cfap300, Gjd2, Tmem61, Fabp7, Slc7a9, 1810007D17Rik, Lexis1, Pcdh12, Comp, Eml1, Gm5600, Aoc3, Or5p51, Hpx, Xaf1,
Cpvl, Plekhg1, Gpr20, Kis2, Gabra3, Rab19, Npy4r, Afap1, Lypd6b, Helt, Slc36a3, Mob3c, Npc1l1, Or14a258, Wnk4, Pramel7, Igf1, Hid1, Pip5kl1, Bmp7, Tbx22, BC089491, Dmrt3, Fam236c, Alox12e,
Lrrc31, Pcp4, ABP1, Tmem200a, Fbxl21, Pou3f3, Plpp3, Fcgr3, Spmip11, Atp6v1c2, Rgs2, Gm725, Stra6, Rassf4, Srrm4, 1700052I22Rik, Pou6f1, Trim34a, Irgm1, Has2os, BC049352, Matn3, 4933412E12Rik, Ttc7, Kynu,
Scnn1a, Psme2, D1Ertd75e, Tap2, Ldhc, Id3, Fam3d, Pclo, D830013H23Rik, Cdhr5, Pramel6, Cgnl1, 4930599N23Rik, Vwde, Asb9, Cfap299, Hspa12a, Tmem114, Usp43, Alox15, 9530059O14Rik, Arhgap6, Kcnj9, Cracd, Cdhr1,
Taar2, A830018L16Rik, Trim30a, Cpne6, Cdh3, 4933407I18Rik, Cfh, Serinc5, Ebf2, Foxa2, Dmtn, 4932412D23Rik, Chrna4, Paqr5, A430057M04Rik, Khdc3, Pld1, Atp6v0a4, A130015J22Rik, MCG_21548, GM799, Prl8a2, Ceacam10, Parp14, C79119,
Plac1, Klhl3, Mocos, Dnah11, Wwtr1, Gjb1, 9230117E06Rik, Rhox4c, Rgs8, Ttc12, Gpm6a, Parp9, 9530082P21Rik, Atp2b2, Khdc1a, Ifih1, C81452, Rorc, Ryr3, Mrc2, Ifit1bl2, Clec12a, Igtp, Rab7b, Stmn4,
Cdh11, Plekhh3, P3h2, Syne1, Ddah2, Nfkbia, Cited4, Erap1, Caln1, Tgfbr3, Ninl, Amigo2, Sox18, Rnf135, Nudt7, H2-M3, Sphkap, Gdpd2, Habp2, Frg2f8, ODZ3, Hecw1, Ifi47, Ctsc, Gad1,
Ddn, Lgals9, Ramp2, Stra6l, Slc40a1, Fxyd6, Hapstr2, Klk1b3, Aurkc, Egfl8, Sytl3, Cytip, Hes1, 9330162G02Rik, Cops3, Lhx1, Cldn5, 2210416O15Rik, Id4, Igf2os, Lhx2, Prickle1, Acss1, Ror1, Fn3k,
Ephb1, Cplx2, Akap3, Kif1a, Pcsk2, Hdc, Klk1b5, Cyp2j9, C030016D13Rik, Urgcp, Med14, Gprc5a, Ppp4r4, Far2, Heyl, Pde4b, Il15ra, Oas1d, Selenop, Rai1, Hesx1, 2900011G08Rik, LOC545964, Aspa, Nsg2,
Ackr3, Sh3bgrl, Il17rc, Lzts2, Npr2, BC024137, Gjb3, Krt79, Hsd17b6, Il18, Rgma, Abcg1, Cyp7b1, Vwa5b2, Nkain3, Lrrc4, Tapbpl, Igfbp5, Aff1, Gprin2, Amot, Adra2a, Gbp2, Efna1, Creg2,
Apold1, Mx2, Gulo, Hmcn1, Tmem145, Mvb12b, Ppm1e, Sema3e, Lima1, Dcn, Rnf112, Vldlr, Plek, Slc39a8, EG668730, Ildr2, Chrnb2, B230325K18Rik, Piwil1, Fgf8, Fads2, Prdm1, Idnk, Cpa1, Dclk1,
Slc26a9, Ctla2a, Prr19, Tsc22d3, Has2, A330048O09Rik, Tgtp1, 9230110I02Rik, Dnah2, Plxna4, Cd59b, Apln, Or5w17, Epha7, Saa2, Slc22a15, AI413194, Gal3st4, Tmem100, 4933432G23Rik, Ptpn13, Zfp521, Galnt3, Krt75, LOC56304,
Plxdc1, Drd1, Snai2, Cttnbp2, Dapk2, Cpm, Pxdc1, St6galnac2, D630004N19Rik, 3732407C23Rik, Sycp3, Gcm2, Rnf19b, Gm1553, Igsf11, Rflnb, Gbp2b, Or8s10, Cftr, Col14a1, Sct, Frmpd1, Tox3, Spty2d1, Sertad4,
Zp2, Xpnpep2, Pcdh1, Fgf21, Dtx4, Dnase1, Ptgs2, Bcl7c, Rassf5, Wnt16, Or5b117, Ppp3r2, Nrk, Hpse, Cd40, Prdm8, Tcp10c, Spsb4, Cxcl10, Hrh3, Trpa1, Tgfbi, Kcnh8, Dspp, Cap2,
Crispld2, Spaca3, Ldhb, C2cd4a, 4930448N21Rik, Aadat, Gabrg1, Sult1c2, Or8g2b, Slc2a1, Acp3, Socs1, Vwa1, Trim14, Mmp25, AU035318, Dsg1b, Or4c10b, Uba7, Thsd7a, Ifi35, Kcnf1, Asb4, Tph1, Id2,
Irf1, Grm5, H2bc18, Akr1c6, Prune2, Ankrd9, Krt28, Nxn, Cryba1, H2-T22, Cd109, Itgb8, Dtx3l, Slc17a7, D230046O15Rik, Rgs16, Oas1c, App, Hbb-bh1, Prickle2, Psma1, Zic2, Il20ra, Snai1, Lrrn4,
Spon1, Wnt8a, Isg15, Sfi1, Adra2b, Spo11, Galntl5, Pdpn, Ffar4, Slc10a4, Klk1b26, Mir670hg, Trpm1, Dlx1as, Kcna5, DUSP13, Frem3, Ets1, Hk1, Ccr7, Syt13, Slc6a13, Vasn, Slc6a3, E130006D01Rik,
D8Ertd294e, B630019K06Rik, B930049P21Rik, Zg16, Prtg, Mical2, Cxcl12, Sparcl1, Npas1, Obox6, Gm266, Flt3l, Tmem278, Tapbp, Krt7, Ccl25, Trib1, Wt1, Trim21, Evx1os, BC021767, Flt1, Rit2, Nmi

Down-regulated or lower (405):
1110002O04Rik, 1700003I16Rik, 1700009N14Rik, 1700027A07Rik, 1700029M20Rik, 1700049E22Rik, 1700084P21Rik, 1700097N02Rik, 2200002D01Rik, 2310030A07Rik, 2310034G01Rik, 2310043M15Rik, 4930422C21Rik, 4930519F16Rik, 4930551E15Rik, 4930597O21Rik, 4932431L22Rik, 4933405E24Rik, 4933407I05Rik, 4933428M09Rik, 5730437C11Rik, 6430503K07Rik, 9330159F19Rik, 9430085M18Rik, 9530091C08Rik,
A330023F24Rik, A330035P11Rik, A430010J10Rik, A630081D01Rik, A630089N07Rik, A730036I17Rik, Aard, Abo, Accsl, Acp7, Adam32, Adam6b, Adamtsl5, Adap1, Adgrg5, Adipoq, Afap1l2, Aire, Akap14, Ankrd22, Ankrd44, Aox3, Apol6, Apol7e, Apol8,
Apol9a, Aqp9, Arhgef38, Arhgef9, Asb5, Atoh1, Atp1a4, Avpr1a, B230344G16Rik, Baalc, BC006965, BC032203, BC049265, Bdh2, C1qa, C1ql3, C230040D14, C230088H06Rik, C2cd4d, C430039J16Rik, C79589, C80143, C8a, Cacna2d2, Cadm3,
Casp4, Casq1, Cbln2, Ccdc112, Ccdc179, Ccdc198, Ccdc70, Ccdc89, Ccl17, Ccn5, Ccna1, Cd209b, Cd209f, Cd37, Cdc26, Ceacam1, Ceacam2, Cep83os, Ces2e, Cfap91, Chrm1, Clca1, Clnk, Cltb, Cmbl,
Col13a1, Cps1, Csrp3, Cst13, Csta1, Ct45a, Ctss, Ctxn3, Cyp11a1, Cyp27b1, Cyp2b23, Cyp2b9, Cyp2c54, Cyp2s1, Cyp3a41b, Cytl1, D630039A03Rik, Dab1, DBPHT1, Defa-rs2, Defa1, Defa29, Dio1, Disc1, Dlx6os1,
Dnaaf1, Dnah6, Drc11l, Drc2, E030011O05Rik, E030013I19Rik, E130202H07Rik, E330016L19Rik, Eci3, Elapor2, Eno3, Eprn, Eras, Ermap, Etnk2, F2rl1, F830001A07Rik, Fam110d, Fam219aos, Fam240a, Fam3b, Fancd2os, Fgf10, Fgf20, Fhit,
Foxc2, Frmd4a, Fv1, Gabbr1, Gcnt3, Gfod1, Ggnbp1, Ggt6, Gimap7, Gls, Gm11837, Gm1322, Gm14092, Gm16478, Gm16853, Gm20556, GM257, Gm3716, Gm4567, Gm4856, Gm5086, Gm5142, Gm5301, GM5328, Gm5891,
Gm6522, Gm6611, Gm6658, Gm9918, Gna14, Gsta3, Gtf2a1l, H2bc22, H2bw2, H3c13, Hal, Hbb-b1, Hbq1a, Hmces, Hoxa10, Hoxb13, Hpgd, Hr, Hycc2, Igh-V3660, Igip, Igkv4-63, Igkv4-69, Igkv4-90, Igsf5,
Il27ra, Islr2, Itga8, Kcnj11, Kcnma1, Kctd11, Kctd8, Klra20, Krt71, Krtap19-3, Krtap4-13, Krtap5-1, Lama1, Laptm5, Layn, Lctl, Ldlrad4, Lim2, Lims2, Lingo4, Lmcd1, LOC100040223, LOC105246914, LOC432488, LOC625360,
LOC665918, LOC73899, Lpcat2b, Lyst, Lyzl4, Magec2, Meox2, Mfrp, Morc2b, Ms4a14, Ms4a2, Ms4a6d, Mtcl3, Mtus1, Muc19, Mug1, Mybphl, Myl7, Myo1g, Myo3a, Nacc2, Naprt, Napsa, Neurog2, Nfkbie,
Nkx2-9, Nkx6-3, Nlrc4, Nr5a2, Ntm, Nxpe3, Ogn, Oog1, Or10al4, Or12e7, Or12e8, Or13c7e, Or1e1c, Or2t29, Or4d5, Or5ae1, Or5m5, Or6c217, Or6c76b, Or8b3, Or8b35, Or8b8, Otog, P2ry6, Pak5,
Pakap, Pappa2, Papss2, Pax2, Pbld1, Pde9a, Pdgfa, Pdgfc, Pgk2, Pigl, Pip4k2b, Pirb, Pitx3, Piwil2, Pla2g5, Plagl1, Platr26, Plekhh1, Pnpla3, Polr3gl, Pou6f2, Ppm1j, Prm2, Prok2, Ptcra,
Ptprd, Rbm46, Rcan2, Rerg, Rlim, Rnase12, Rnf133, Samd12, Scgb1c1, Scgb3a1, Scgn, Serpina5, Sh3gl2, Skor1, Slc15a1, Slc22a28, Slc25a21, Slc38a5, Slc41a2, Slc6a1, Slc9b2, Slco1b2, Smc2os, Smg6, Smim33,
Smyd1, Sncg, Sox3, Spata31e2, Spef1l, Spesp1, Spink1, Spink7, Spz1, Srrm4os, Srst, Ssmem1, St6galnac5, Steap2, Stk10, Sult2a2, Sult6b1, Susd1, Syndig1, Tafa3, Tarm1, Tbc1d21, Tbc1d9, Tdpoz4, Tff2,
Tgm1, Tgm3, Thbd, Tlr5, Tlx1, Tmem63c, Tmprss11b, Tmprss12, Tmprss6, Tnfaip8l2, Tob1, Tpbgl, Tpsg1, Trav7d-6, Tril, Trim52, Tsga8, Tspan32, Ttll13, Ube2dnl1, Ubox5, Ubxn11, Ucn2, Upk3b, Ush1c,
V1RA3, V1RD2, Vim, Vmn1r-ps103, Vmn1r237, Vmn1r239-ps, Vmn1r24, Vmn1r33, Vmn1r46, Vmn2r-ps105, Vpreb1a, Vsig2, Wdr95, Wfdc15a, Wfdc17, Wif1, Wnt2b, Xcr1, Xirp2, Xlr, Xlr5c, Yipf7, Zbbx, Zbtb2, Zc3h6,
Zfp352, Zfp36l1, Zfp593os, Zfp951, Zfp974

Gene list: TCF7L2-19796622
Study: PMID:19796622
